hyalurononglucosaminidase activity
Mus musculus, Gene Ontology annotations

Catalysis of the random hydrolysis of (1->4) linkages between N-acetyl-beta-D-glucosamine and D-glucuronate residues in hyaluronate.

Identifier: GO:0004415
Synonyms: hyaluronoglucosaminidase activity
Parent terms: is a hexosaminidase activity
Aspect: molecular function
Evidence codes: EXP inferred from experiment; IBA biological aspect of ancestor; IDA direct assay; IEA electronic annotation; IMP mutant phenotype; ISO sequence orthology; ISS sequence or structural similarity

Genes annotated directly (9):
- Cemip (cell migration inducing protein, hyaluronan binding): enables, IDA PMID:24251095; IMP (part of hyaluronan metabolic process) PMID:28189611; IMP (part of hyaluronan metabolic process) PMID:28284715; IEA; 2 more
- Cemip2 (cell migration inducing hyaluronidase 2): enables, IDA PMID:28246172; EXP PMID:33647313; EXP PMID:37196767; EXP PMID:37527776; 2 more
- Hyal1 (hyaluronoglucosaminidase 1): enables, IMP (part of hyaluronan catabolic process) PMID:26887442; IEA; ISS; ISO
- Hyal2 (hyaluronoglucosaminidase 2): enables, IMP (part of hyaluronan catabolic process) PMID:26887442; IEA; ISS; ISO; 2 more
- Hyal3 (hyaluronoglucosaminidase 3): enables, IDA PMID:20586096; ISO
- Hyal4 (hyaluronoglucosaminidase 4): enables, IDA PMID:23086929; IEA; IBA
- Hyal5 (hyaluronoglucosaminidase 5): enables, IDA PMID:16330764; IDA PMID:16925524; IEA; IBA
- Hyal6 (hyaluronoglucosaminidase 6): enables, IEA
- Spam1 (sperm adhesion molecule 1): enables, IMP PMID:12065596; IDA PMID:16330764; IDA PMID:16925524; IEA; 1 more

Shown not to apply (1):
- Hyal3 : enables, IDA PMID:18234732
